Organism: Mus musculus
Source: miEAA, GO Annotations indirect mature

microRNAs (7):
mmu-miR-362-3p, mmu-miR-329-3p, mmu-miR-124-3p, mmu-miR-486a-5p, mmu-miR-486b-5p, mmu-miR-582-5p, mmu-miR-466i-3p

microRNA set: positive regulation of guanyl-nucleotide exchange factor activity (GO:1905099)
